# stomach smooth muscle (part 3 of 3)

Organism: Sus scrofa
Source: TISSUES (Jensen lab), experiments channel; confidence from 1 to 5
Aspect: BrendaTissueOBO

Genes annotated directly: confidence 1, Array, continued:
NLRP12, NMD3, NME1, NME4, NME7, NMNAT2, NMT1, NNAT, NNT, NOL11, NOL12, NOL3, NOL4L, NOM1, NONO, NOP10, NOP53, NOP58, NOTCH4, NOVA1, NOVA2, NPAS2, NPC1, NPC2, NPEPL1,
NPEPPS, NPL, NPPC, NPR1, NPR2, NPRL3, NPTX1, NPW, NQO2, NR1D1, NR1D2, NR1H2, NR1I2, NR2F1, NR3C1, NR4A3, NRBP1, NRDC, NREP, NRF1, NRM, NRROS, NRSN2, NRXN2, NSD2,
NSDHL, NSF, NSFL1C, NSL1, NSUN4, NT5C2, NT5DC1, NT5DC2, NT5E, NTAN1, NTAQ1, NTN5, NTNG1, NTRK2, NTRK3, NUAK1, NUBP1, NUCB1, NUDT21, NUDT4, NUDT7, NUMA1, NUP133, NUP153, NUP155,
NUP205, NUP210, NUP214, NUP50, NUP62, NUP85, NUP98, NUS1, NUTF2, NXF1, NXPE3, NXT2, OAF, OAS1, OAS2, OAT, OBSL1, OCIAD2, OCRL, OFD1, OGDH, OGFOD1, OGFOD2, OGFRL1, OGT,
OLFM1, OLFM4, OLFML2A, OLFML2B, OLFML3, ONECUT2, OPHN1, OPTN, OR13G1, OR51E1, ORAI3, ORC4, ORMDL1, ORMDL2, ORMDL3, OSBPL1A, OSCAR, OSMR, OSR1, OSTC, OSTF1, OSTM1, OTUD4, OXCT1, OXR1,
OXSR1, P2RX5, P2RY1, P2RY14, P3H2, P4HA2, P4HA3, PA2G4, PABIR2, PABPC1L, PABPC4, PABPN1L, PACS1, PACSIN2, PAEP, PAF1, PAFAH1B2, PAFAH2, PAK6, PAN2, PAN3, PANK1, PANK2, PANK3, PANK4,
PAPOLA, PAPPA, PAPSS2, PARD3B, PARG, PARK7, PARL, PARM1, PARN, PARP1, PARP11, PARP14, PARP16, PARP2, PARP3, PARP4, PARP8, PATZ1, PAX2, PBX3, PBXIP1, PCBD1, PCBP4, PCCB, PCDH17,
PCDH19, PCDH7, PCDH9, PCF11, PCGF2, PCGF5, PCIF1, PCLAF, PCM1, PCNA, PCNX1, PCNX4, PCSK1N, PCSK5, PCSK6, PCSK7, PCYT1A, PDAP1, PDCD11, PDCD1LG2, PDCD4, PDCD5, PDCL3, PDE10A, PDE1A,
PDE1C, PDE6D, PDE7B, PDE8A, PDGFA, PDGFC, PDGFD, PDGFRL, PDIA4, PDIA6, PDK2, PDLIM5, PDP1, PDPK1, PDPN, PDPR, PDS5B, PDSS2, PDXK, PDZD8, PDZRN3, PDZRN4, PEA15, PEAK1, PEBP1,
PECAM1, PECR, PEDS1, PEF1, PEG3, PELI2, PELO, PEMT, PEPD, PER1, PERM1, PERP, PES1, PEX1, PEX5, PFAS, PFKFB3, PFKL, PFKP, PGAM2, PGAM5, PGAP1, PGD, PGLYRP1, PGM1,
PGP, PGRMC1, PGS1, PHACTR2, PHACTR3, PHB1, PHB2, PHC3, PHETA1, PHETA2, PHEX, PHF1, PHF11, PHF12, PHF19, PHF2, PHF8, PHIP, PHKA2, PHLDA1, PHRF1, PHTF2, PHYHIPL, PI4K2A, PI4KB,
PIAS3, PIEZO2, PIGA, PIGB, PIGC, PIGN, PIGO, PIGP, PIGR, PIGT, PIGU, PIH1D1, PIK3AP1, PIK3C2A, PIK3C2B, PIK3IP1, PIK3R5, PINX1, PIP4K2A, PIP4K2B, PIP4P1, PIP4P2, PIP5K1A, PIP5KL1, PISD,
PITPNA, PITPNB, PITPNM2, PITRM1, PJA2, PKD1, PKD2, PKIA, PKNOX2, PKP4, PLA2G2C, PLA2G3, PLA2G7, PLAAT3, PLAGL1, PLBD2, PLCB1, PLCD1, PLCE1, PLEC, PLEKHA1, PLEKHA5, PLEKHA6, PLEKHA8, PLEKHB2,
PLEKHF1, PLEKHG2, PLEKHM1, PLEKHM2, PLEKHM3, PLEKHO1, PLIN1, PLIN4, PLK1, PLK4, PLOD1, PLOD3, PLP1, PLPBP, PLPP4, PLSCR4, PLTP, PLXNA1, PLXNA4, PLXNB3, PLXNC1, PMEPA1, PMPCB, PNCK, PNOC,
PNPLA2, POC1B, PODXL, POFUT2, POFUT4, POGK, POGZ, POLD3, POLH, POLR1D, POLR1H, POLR2A, POLR2B, POLR2C, POLR2H, POLR2M, POLR3A, POLR3GL, POLR3K, POM121C, PON2, POP7, POPDC3, POT1, POU2F1,
POU6F1, PPA1, PPARD, PPARG, PPCS, PPFIBP1, PPHLN1, PPIE, PPIF, PPIG, PPIH, PPIL3, PPIL4, PPIP5K1, PPL, PPM1B, PPM1F, PPP1R12C, PPP1R14A, PPP1R15A, PPP1R15B, PPP1R3C, PPP1R3D, PPP1R7, PPP1R8,
PPP1R9A, PPP2R1B, PPP2R2A, PPP2R5A, PPP2R5C, PPP4R2, PPP4R3A, PPP6C, PPP6R1, PPP6R2, PPP6R3, PPTC7, PPWD1, PRAP1, PRCC, PRCP, PRDM4, PRDX3, PREB, PRELID3B, PREP, PREPL, PREX1, PRICKLE2, PRKAA1,
PRKAA2, PRKAB2, PRKAG1, PRKAG2, PRKAR2B, PRKCE, PRKCI, PRKD1, PRKD3, PRKG1, PRKRA, PRLR, PRM1, PRMT1, PRMT2, PRMT5, PROCR, PRORP, PRP4K, PRPF39, PRPF40A, PRPF6, PRPS1, PRR13, PRR14L,
PRR30, PRRG1, PRRT1, PRRT3, PRRX2, PRSS23, PRTFDC1, PRUNE1, PRXL2C, PSEN1, PSEN2, PSIP1, PSKH1, PSMA3, PSMB3, PSMB7, PSMC1, PSMC5, PSMC6, PSMD1, PSMD10, PSMD11, PSMD12, PSMD3, PSMD7,
PSMD8, PSME1, PSME2, PSME3, PSME4, PSMF1, PSPC1, PTAR1, PTBP2, PTBP3, PTGER3, PTGES, PTGES2, PTGFRN, PTGIS, PTN, PTOV1, PTPN1, PTPN11, PTPN12, PTPN14, PTPN21, PTPN4, PTPN9, PTPRA,
PTPRC, PTPRD, PTPRG, PTPRK, PTRH1, PTTG1IP, PUF60, PUM1, PUM2, PUM3, PUS1, PUS10, PWWP3B, PXDC1, PXDN, PXMP4, PYGO1, PYROXD2, PYURF, QPRT, QRICH1, QSOX1, QTMAN, R3HDM1, RAB11A,
RAB13, RAB14, RAB15, RAB18, RAB1A, RAB22A, RAB27B, RAB2A, RAB30, RAB31, RAB35, RAB36, RAB3D, RAB3GAP1, RAB3GAP2, RAB40B, RAB6A, RAB8B, RAB9A, RABAC1, RABEP1, RABIF, RAC2, RAD18, RAD21,
RADIL, RAI14, RAI2, RALA, RALB, RALBP1, RALGAPA1, RALGDS, RALY, RAMP1, RAMP2, RAN, RANBP1, RANBP10, RANBP9, RANGAP1, RAP1GAP2, RAP1GDS1, RAPGEF1, RAPGEF2, RAPH1, RARA, RARRES2, RASAL2, RASIP1,
RASL11B, RASL12, RASSF2, RASSF8, RB1, RBBP5, RBBP6, RBBP7, RBCK1, RBFOX2, RBKS, RBL1, RBL2, RBM10, RBM15, RBM17, RBM18, RBM22, RBM24, RBM26, RBM38, RBM47, RBM48, RBM5, RBM6,
RBM7, RBM8A, RBMS1, RBMS2, RBPJ, RBPMS, RBSN, RC3H1, RC3H2, RCAN1, RCAN2, RCC2, RCN2, RCOR1, RCOR3, RCSD1, RDH11, RECK, RECQL5, REEP1, REG4, RELL1, RELN, RELT, REPS1,
REPS2, RER1, RERE, RERG, REST, RET, RETREG1, RETREG2, RETREG3, RETSAT, REV3L, REXO2, REXO5, RFC2, RFC3, RFK, RFLNA, RFX1, RFX3, RFX7, RGL1, RGL2, RGMA, RGPD4, RGS10,
RGS16, RGS2, RGS6, RHBDF1, RHEB, RHNO1, RHOA, RHOB, RHOBTB1, RHOH, RHOQ, RHOT1, RHPN2, RIC1, RIC3, RIC8B, RICTOR, RIDA, RIF1, RIGI, RILPL1, RIMKLA, RIN3, RING1, RIOK3,
RIPK2, RIPOR1, RIT1, RLIM, RMDN1, RMI2, RNASE1, RNASET2, RND3, RNF103, RNF11, RNF111, RNF114, RNF115, RNF125, RNF13, RNF139, RNF144A, RNF145, RNF149, RNF152, RNF167, RNF170, RNF181, RNF19A,
RNF2, RNF224, RNF26, RNF41, RNF44, RNF7, RNFT2, RNGTT, RNPEPL1, RNPS1, ROBO1, ROCK1, ROCK2, ROPN1L, ROR1, ROR2, RORA, RPA1, RPA3, RPAP2, RPE, RPL13A, RPL21, RPL27, RPL27A,
RPL3, RPL32, RPL35, RPL39, RPL7, RPLP1, RPP25L, RPP30, RPP38, RPP40, RPRD1B, RPS19, RPS2, RPS23, RPS25, RPS27A, RPS6KA3, RPS6KA5, RPS6KB1, RPS6KC1, RPS7, RPS8, RPUSD3, RRAGC, RRP15,
RRP1B, RSC1A1, RSF1, RSL1D1, RSPO3, RSPRY1, RSRC2, RTCB, RTF1, RTL1, RTL6, RTN4R, RTN4RL1, RUBCN, RUFY2, RUNX1, RUNX1T1, RUNX3, RUSC2, RUVBL1, RWDD4, RXRB, RYBP, RYK, S100A6,
S1PR3, SACK1A, SACK1D, SACM1L, SAE1, SALL2, SAMD4B, SAMD8, SAP130, SAP30BP, SAP30L, SAR1A, SARAF, SARM1, SARS1, SATB1, SAV1, SBDS, SBF1, SBNO1, SBNO2, SC5D, SCAF11, SCAF4, SCAF8,
SCAI, SCAMP2, SCAND1, SCAPER, SCARA3, SCARA5, SCARB1, SCART1, SCD, SCFD1, SCFD2, SCLY, SCMH1, SCML1, SCN1B, SCN7A, SCN9A, SCNM1, SCO1, SCPEP1, SCRN2, SCRN3, SCUBE1, SCYL2, SDC3,
SDE2, SDF2, SDF4, SDK1, SEC11A, SEC14L1, SEC22C, SEC23A, SEC23B, SEC23IP, SEC24B, SEC24C, SEC24D, SEC61A1, SEC61B, SEC62, SEC63, SECISBP2L, SELENBP1, SELENOM, SELENON, SEM1, SEMA3A, SEMA3B, SEMA4C,
SEMA4D, SEMA5A, SEMA6D, SENP1, SENP3, SENP5, SEPTIN11, SEPTIN2, SEPTIN5, SEPTIN9, SERAC1, SERBP1, SERINC3, SERPINB1, SERPINB9, SERPINE1, SERPINE2, SERTAD3, SERTAD4, SESN1, SESTD1, SET, SETD2, SETD3, SETD5,
SETD7, SETX, SEZ6L, SF3A3, SF3B3, SF3B4, SFMBT2, SFT2D1, SFXN3, SFXN4, SFXN5, SGCA, SGCD, SGK1, SGPL1, SGPP1, SH3BGR, SH3BGRL, SH3BP2, SH3BP5L, SH3D19, SH3GLB1, SH3KBP1, SH3PXD2A, SH3PXD2B,
SH3RF1, SH3YL1, SHANK1, SHC1, SHISA5, SHISA9, SHISAL1, SHOC2, SHQ1, SHTN1, SIAE, SIDT2, SIGIRR, SIK3, SIKE1, SIN3A, SIPA1L1, SIRT5, SIX2, SKA2, SKAP2, SKIC2, SKIC8, SKP2, SLA-11,
SLA-DMB, SLA-DQB1, SLA2, SLAIN1, SLC10A3, SLC10A7, SLC12A6, SLC16A1, SLC16A5, SLC18A2, SLC19A1, SLC1A1, SLC1A5, SLC22A17, SLC22A23, SLC22A3, SLC25A1, SLC25A11, SLC25A12, SLC25A17, SLC25A24, SLC25A27, SLC25A28, SLC25A29, SLC25A35,
SLC25A36, SLC25A38, SLC25A43, SLC25A44, SLC26A1, SLC2A10, SLC2A12, SLC2A13, SLC2A3, SLC2A8, SLC30A1, SLC30A4, SLC30A5, SLC30A6, SLC30A7, SLC33A2, SLC35A5, SLC35B4, SLC35E3, SLC35F1, SLC35G1, SLC37A4, SLC38A12, SLC38A5, SLC38A6,
SLC38A9, SLC39A1, SLC39A14, SLC39A7, SLC39A9, SLC3A1, SLC41A1, SLC41A3, SLC43A2, SLC44A1, SLC44A4, SLC45A3, SLC49A4, SLC4A4, SLC4A7, SLC50A1, SLC5A2, SLC5A8, SLC5A9, SLC60A1, SLC61A1, SLC66A2, SLC6A17, SLC71A1, SLC7A10,
SLC7A2, SLC7A7, SLC7A8, SLC7A9, SLC8A2, SLC8B1, SLC9A1, SLC9A2, SLC9A6, SLC9A8, SLC9A9, SLCO2B1, SLCO3A1, SLIRP, SLIT2, SLIT3, SLITRK5, SLMAP, SMAD2, SMAD3, SMAP1, SMAP2, SMARCA1, SMARCA4, SMARCAD1,
SMARCAL1, SMARCB1, SMARCC1, SMARCC2, SMARCD1, SMARCD2, SMARCD3, SMC3, SMC4, SMC6, SMCP, SMG7, SMIM11, SMIM15, SMNDC1, SMO, SMOC1, SMPD1, SMPD4, SMPX, SMU1, SMYD2, SNAI2, SNAP23, SND1,
SNF8, SNORC, SNRK, SNRNP200, SNRNP40, SNRPA, SNRPD2, SNRPG, SNTB1, SNTB2, SNW1, SNX1, SNX13, SNX14, SNX17, SNX18, SNX19, SNX2, SNX27, SNX29, SNX3, SNX30, SNX5, SNX7, SNX9,
SOBP, SOCS3, SOCS5, SOCS7, SOD2, SOD3, SORCS1, SORCS2, SORT1, SOS1, SOS2, SOSTDC1, SOX11, SOX17, SOX9, SP1, SP2, SP3, SPAG9, SPAST, SPATA20, SPATS2, SPCS3, SPECC1L, SPG11,
SPG7, SPHK1, SPI1, SPINK1, SPINK4, SPINT2, SPNS1, SPNS2, SPO11, SPOCK1, SPON1, SPOP, SPOPL, SPPL3, SPRED1, SPRED2, SPRED3, SPRY1, SPRY2, SPRYD7, SPTAN1, SPTLC2, SQOR, SRBD1, SRC,
SRCAP, SREK1IP1, SRGAP2, SRL, SRP68, SRP72, SRP9, SRPK1, SRPRB, SRRT, SRSF10, SRSF11, SRSF2, SRSF4, SRSF5, SRSF6, SRSF7, SRSF9, SS18, SS18L2, SSB, SSBP1, SSBP4, ssc-miR-1249, ssc-miR-199b-5p,
ssc-miR-296-5p, ssc-miR-30a-5p, ssc-miR-455-3p, ssc-miR-769-3p, ssc-miR-92a, SSH1, SSH3, SSR1, SSR3, SSR4, SSTR5, ST13, ST3GAL2, ST6GAL1, ST6GALNAC4, ST6GALNAC6, ST7, ST7L, ST8SIA1, STAB1, STAG1, STAG2, STAM, STAM2, STARD3,
STARD7, STAT2, STAT5A, STAT5B, STAU1, STBD1, STIP1, STK16, STK17B, STK24, STK25, STK3, STK35, STK36, STK38, STK40, STMN2, STOX2, STRADB, STRN, STRN4, STT3B, STUB1, STUM, STX17,
STX2, STX5, STX6, STX7, STXBP1, STXBP3, STXBP6, SUCLA2, SUCLG2, SUCO, SUDS3, SUFU, SULF1, SULF2, SULT4A1, SUN1, SUN2, SUOX, SUPT20H, SUPT3H, SUPT4H1, SUPT5H, SUPT6H, SUPT7L, SUPV3L1,
SUSD6, SUZ12, SVEP1, SYAP1, SYBU, SYF2, SYMPK, SYN2, SYNCRIP, SYNDIG1, SYNE1, SYNE4, SYNGAP1, SYPL1, SYT11, SYT12, SYT9, SYTL2, SZRD1, SZT2, TAB1, TAB2, TAB3, TADA1, TADA2A,
TADA2B, TADA3, TAF1, TAF15, TAF2, TAF4, TAF5L, TAF9B, TAFA3, TAGLN2, TAL1, TANC1, TANC2, TANGO2, TAOK2, TAOK3, TAP1, TAPBPL, TARBP1, TARDBP, TASOR, TATDN2, TAX1BP3, TBC1D1, TBC1D10A,
TBC1D13, TBC1D19, TBC1D22A, TBC1D23, TBC1D5, TBC1D8B, TBC1D9, TBL2, TBX3, TBXAS1, TCAF1, TCEA1, TCEANC, TCF21, TCF25, TCF4, TCF7L2, TCHHL1, TCN2, TCP1, TCTN1, TDRD3, TEAD3, TEAD4, TEK,
TENM1, TENM3, TENT5A, TENT5B, TENT5C, TEP1, TERF1, TERF2, TERF2IP, TES, TESK1, TEX261, TEX264, TFAM, TFB1M, TFE3, TFEB, TFG, TFPT, TFRC, TG, TGFB2, TGFBR1, TGFBR3, TGFBRAP1,
TGM2, THAP11, THBS1, THBS2, THBS3, THOC1, THOC2, THOC7, THRB, THSD4, THSD7A, TIA1, TIAL1, TIMCC, TIMM50, TIMP1, TINAGL1, TIPARP, TIPRL, TJP2, TKT, TLCD3A, TLE2, TLE4, TLK1,
TLN1, TLN2, TLR2, TLR4, TM2D2, TM2D3, TM4SF1, TM4SF20, TM4SF4, TM7SF3, TM9SF2, TM9SF4, TMA7, TMBIM1, TMBIM4, TMC7, TMCC3, TMCO1, TMED3, TMED4, TMED8, TMEM106B, TMEM115, TMEM127, TMEM128,
TMEM131, TMEM131L, TMEM135, TMEM144, TMEM165, TMEM167B, TMEM175, TMEM184A, TMEM184B, TMEM184C, TMEM185A, TMEM191C, TMEM192, TMEM203, TMEM209, TMEM214, TMEM229B, TMEM231, TMEM245, TMEM248, TMEM254, TMEM255A, TMEM259, TMEM263, TMEM268,
TMEM278, TMEM33, TMEM37, TMEM41A, TMEM41B, TMEM43, TMEM51, TMEM63B, TMEM65, TMEM68, TMEM70, TMEM87A, TMEM98, TMLHE, TMOD3, TMTC1, TMTC2, TMTC3, TMTC4, TMUB1, TMX1, TMX3, TNFAIP3, TNFRSF11A, TNFRSF12A,
TNFRSF18, TNFRSF1A, TNFSF12, TNIP1, TNKS, TNN, TNPO1, TNPO3, TNRC18, TNRC6A, TNRC6B, TNRC6C, TNS3, TNXB, TOM1L1, TOMM20, TOMM34, TOMM7, TOP1, TOP2A, TOP2B, TOR1AIP1, TOR3A, TOX3, TOX4,
TP23, TP53BP1, TP53RK, TPCN1, TPD52, TPP2, TPPP, TPR, TPRA1, TPST1, TPX2, TRA2A, TRA2B, TRADD, TRAF1, TRAK2, TRAM1, TRAM2, TRANK1, TRAPPC2B, TRAPPC2L, TRAPPC4, TRAPPC8, TRAPPC9, TRARG1,
TRDMT1, TRERF1, TRIAP1, TRIM23, TRIM24, TRIM25, TRIM26, TRIM27, TRIM33, TRIM39, TRIM44, TRIM47, TRIM65, TRIM66, TRIM8, TRIM9, TRIO, TRIP11, TRMT10A, TRMT112, TRMT2A, TRMT6, TRNAU1AP, TRPC1, TRPC4,
TRPC4AP, TRPM7, TRPS1, TRRAP, TRUB1, TSC1, TSC22D2, TSEN15, TSFM, TSHZ1, TSKU, TSLIG3A, TSN, TSNAX, TSPAN1, TSPAN11, TSPAN12, TSPAN14, TSPAN7, TSPAN9, TSPYL2, TSR3, TTC1, TTC13, TTC22,
TTC23, TTC28, TTC3, TTC31, TTC33, TTC39A, TTC9, TTC9C, TTI1, TTL, TTLL1, TTLL10, TTLL12, TTLL3, TTLL5, TTLL7, TTPAL, TTYH3, TUB, TUBB1, TUBB4A, TUBGCP2, TULP4, TUSC1, TUSC3,
TUT4, TUT7, TVP23C, TWF1, TWF2, TWSG1, TXN, TXN2, TXNDC11, TXNDC12, TXNDC5, TXNL1, TXNRD1, TYMS, TYROBP, TYSND1, U2AF1L4, U2SURP, UAP1, UBALD1, UBALD2, UBAP2L, UBD, UBE2A, UBE2D4,
UBE2G2, UBE2N, UBE2Q1, UBE2W, UBE2Z, UBE3B, UBE3C, UBE4B, UBFD1, UBL5, UBL7, UBLCP1, UBP1, UBQLN4, UBR1, UBR2, UBTD1, UBTD2, UBTF, UBXN1, UBXN2B, UBXN4, UBXN7, UCHL3, UCHL5,
UFC1, UFD1, UFL1, UGCG, UGDH, UGGT1, UGP2, UGT1A6, UHMK1, ULK1, UMPS, UNC13D, UNC45A, UNC45B, UNC50, UNC5A, UNC5B, UNK, UPB1, UPF3B, UQCC2, UQCR10, UQCRC1, UQCRFS1, UROD,
UROS, USF1, USF3, USO1, USP10, USP12, USP15, USP19, USP2, USP25, USP3, USP30, USP32, USP34, USP38, USP4, USP45, USP8, UST, UTP23, UTRN, UTS2, UVRAG, UXS1, VAC14,
VAMP2, VAMP3, VAMP4, VAMP7, VANGL1, VAPA, VARS2, VASH1, VAX1, VBP1, VCAM1, VEGFA, VEZT, VGLL3, VHL, VIL1, VIPR2, VIRMA, VIT, VKORC1, VKORC1L1, VLDLR, VMA12, VMA21, VMP1,
VPS13A, VPS13B, VPS13D, VPS28, VPS35, VPS35L, VPS36, VPS37A, VPS39, VPS41, VPS4A, VPS4B, VPS53, VPS72, VSIG10, VSIR, VSNL1, VSTM2A, VSTM4, VTA1, VTI1A, VTN, VWA1, VWA5B2, WARS1,
WASF2, WASHC4, WASL, WBP1, WBP11, WDFY3, WDR13, WDR19, WDR20, WDR25, WDR26, WDR4, WDR43, WDR45, WDR47, WDR48, WDR55, WDR59, WDR7, WDR70, WDR86, WDTC1, WFDC2, WHR1, WIPF2,
WIPI2, WLS, WNK1, WNK2, WNT10B, WNT2B, WSB1, WSB2, WSCD1, WT1, WTAP, WWOX, WWP1, WWP2, XBP1, XIAP, XK, XKR4, XKR6, XPC, XPNPEP1, XPNPEP3, XPO1, XPO5, XPO6,
XPO7, XPOT, XRCC5, XRN1, XRN2, YBX1, YIPF1, YIPF2, YPEL1, ZBP1, ZBTB10, ZBTB11, ZBTB16, ZBTB22, ZBTB38, ZBTB39, ZBTB41, ZBTB43, ZBTB44, ZBTB47, ZBTB7A, ZBTB7C, ZC3H13, ZC3H14, ZC3H15,
ZC3H7A, ZC3HAV1, ZCCHC14, ZCCHC17, ZCCHC2, ZCCHC7, ZDHHC14, ZDHHC16, ZDHHC17, ZDHHC2, ZDHHC20, ZDHHC3, ZDHHC6, ZDHHC7, ZDHHC9, ZEB1, ZEB2, ZER1, ZFAND2B, ZFAND5, ZFC3H1, ZFHX4, ZFP14, ZFP64, ZFYVE1,
ZFYVE21, ZFYVE9, ZGPAT, ZHX1, ZKSCAN1, ZKSCAN8, ZMIZ1, ZMIZ2, ZMPSTE24, ZMYM2, ZMYM3, ZMYM4, ZMYM5, ZMYND8, ZNF106, ZNF134, ZNF142, ZNF148, ZNF217, ZNF239, ZNF24, ZNF280B, ZNF280C, ZNF281, ZNF292,
ZNF318, ZNF326, ZNF329, ZNF346, ZNF362, ZNF365, ZNF384, ZNF385A, ZNF398, ZNF423, ZNF436, ZNF445, ZNF462, ZNF507, ZNF511, ZNF516, ZNF518B, ZNF521, ZNF565, ZNF606, ZNF609, ZNF618, ZNF664, ZNF689, ZNF70,
ZNF703, ZNF706, ZNF75D, ZNF800, ZNF827, ZNF862, ZNRF2, ZNRF3, ZRANB1, ZRANB2, ZSCAN26, ZSCAN29, ZXDC, ZYG11B, ZZZ3

Genes annotated directly: confidence 2, Array (931):
CHPF2, SURF4, CAMK2G, SLC38A2, LOC102164863, NDUFB8, DLG5, LAPTM4B, CCNI, SDC4, CNN3, CTSZ, FZD5, RRBP1, SYNM, ATP6V1E1, EFEMP1, MAP3K20, CALU, PRELP, SERPINF1, ADNP, MSRB3, NCS1, GLUD1,
COX6A1, MLEC, HIF1A, FOXP2, NF1, ABCB7, TIMP3, KLF6, LAPTM4A, PDE4D, TSC22D1, CDS2, TJP1, ILRUN, PTCHD1, POLR2F, CD55, ANXA11, CPED1, DDX6, CCSER2, PXK, FUBP1, ENO1, CXCL12,
PRKAR2A, DLG1, PPM1A, RPS27, PAK2, ID2, CTSH, TPPP3, BSG, POPDC1, FGFR2, HSPB8, MLF2, ATP5F1B, PLOD2, BMP4, ZCCHC24, CITED2, MACF1, DPY30, EPHA4, SEPTIN7, JOSD1, S100G, LGALS1,
G3BP1, EIF3H, ESD, PRNP, CD9, CASQ2, ATP2B1, DNAJB5, ATF6, SRSF1, CYB5B, SLC6A8, UBR4, MEAF6, COPA, HACD2, PTP4A1, YWHAZ, AKAP12, CDC45, MMADHC, DYNLL2, ADGRA2, NRAS, GPC6,
ASIC1, CAPN2, LY6G5B, CAVIN2, ADD3, PNRC2, SELENOP, LOC100127131, PSENEN, A0A287BDP1_PIG, COX4I1, HMGN4, LOC100737768, SERTAD2, RPSA, MYADM, PLAC9, SORBS2, TOMM22, DDX17, RAE1, TMEM9B, PLXDC1, FBXO21, PPP2CB,
SCD5, PDHA1, GNAI2, GEM, LTA4H, PFN1, ACTC1, PBX2, SLA-DQA, ZZEF1, NUFIP2, TAOK1, B4GALT5, DDR2, POLDIP3, GJA1, ATXN2, SPCS2, ITGA1, H3-3A, PLPP1, ATP6V0C, PI4KA, COX5A, NCOA6,
HSP90AB1, DTNA, GPM6B, EGLN3, IGF1R, AKAP13, ATP5MC2, SORBS1, ZYX, RPP21, RPN1, NFIB, RGS5, ABHD16A, ALG11, S100A11, ADAMTSL3, TBL1XR1, ZMYND11, UBA3, LIX1L, KMT2A, TOX, SPOCK3, SF3A1,
I3LBH4_PIG, STAT1, ACTN4, NTN1, RDX, FH, TMEM45A, DMPK, SELENOF, GOT2, NACA, PTEN, KLHL22, KIF5B, NR2C2, ZFAND3, CD59, FBXL20, CCDC6, AHNAK, PPP1R12A, BCL2L11, BTBD3, FRMD6, PCOLCE,
LOC100515554, WAC, SCAMP3, ATF4, ACTR1A, SAT1, TXNDC15, RALGAPB, PGAM1, FTL, CCNT2, KCNMB1, SYNGR1, ATF6B, MTCL2, PABPC1, KCNMA1, CETN2, EBF1, COL14A1, HECTD2, UBE4A, SEL1L, RNF150, NOTCH2,
GLIS3, BPNT2, INPP5A, SQLE, B2M, MICU2, MEA1, PPIL2, RAB23, EXOC4, OTUD5, MRPS10, HSPB6, ETV6, AGT, RPS18, CCND2, BAZ1B, NPTN, PRPF8, DYNC1LI2, SRPX, GAB1, TP53INP2, SON,
SMYD1, F1STV2_PIG, OLA1, CLSTN1, BTBD7, ATP5MC3, SMAD9, ARPC2, SLC25A3, PNRC1, RPL10A, FBLN1, RPS5, TRIP12, RPS9, FYN, PRDM2, MSL3, RBM39, SDHA, ERGIC2, ssc-miR-150, B4GALT1, THRA, THRAP3,
GRK3, ANXA6, EPHX1, MMP16, BIRC6, ARVCF, REEP3, PEX19, COPZ2, ATP5F1A, ZMAT2, UBE2J1, ACTR10, MKLN1, SCARB2, ATP2A3, PPIA, SLAIN2, ENAH, TEAD1, TAX1BP1, A0A5G2QCF0_PIG, RNF38, VCAN, DAB2,
FKBP10, VCP, TSPAN3, SLA-2, ABLIM1, PAFAH1B1, PDCD6IP, ELOVL5, PRKAR1A, PRDX1, KIDINS220, NXN, PDIA3, RNF10, SLC31A1, C1QTNF1, SRI, TRAPPC6B, UQCRC2, LAMC1, CDK4, RAD23B, ATP11B, HSPA8, PBX1,
DDR1, MGLL, PRUNE2, LOC100621389-5, ACTN2, CDIPT, IGFBP4, PRRC2C, ANKRD9, USP24, SERP1, DAZAP2, QDPR, ZFP36L2, SLC2A4, BMPR1A, PCYOX1, BMPR2, CREBRF, TMED10, YWHAH, NISCH, GLTP, PSMB1, SLITRK6,
YIPF3, CLMP, HLA-DRA, HNRNPA1, FEM1B, DYNLL1, MARF1, GNA12, GFRA1, MED13L, ARRB2, OGN, STAT3, IFIT5, TMEM59, PRKCA, POPDC2, NR2F2, IGFBP5, LAMB1, CKB, RPS12, SNU13, APLP2, TMEM141,
ECPAS, EWSR1, AGPAT1, LAMB2, CSDE1, SMTN, TM9SF3, AMOTL1, DYNLRB1, CAP2, GTF2A2, RPL34, LAMTOR5, RTN3, TBCD, SREBF2, GBA1, GABBR1, CTNNB1, IGF1, PSMB4, IL13RA1, LOC100519675, JAM3, SF3B1,
LPAR1, RPL19, KRTCAP2, COL3A1, DEGS1, WWTR1, LIMS2, GOSR1, ACTR1B, COL5A1, TP53INP1, ARRDC4, RRAS, PPP2R1A, SLC25A5, ADGRD1, YPEL5, SERPINH1, PPT2, ZNF652, ITM2C, SLC30A9, MAPRE1, RAB5A, PPP4R3B,
GRN, SLA-DRB1, UBB, LPCAT3, ADGRE5, DCP1A, PPP3CB, LAMA4, ANGPTL2, ASPN, LPP, IGBP1, BNIP3, C5orf51, VDAC3, PPP3CA, A0A286ZUD7_PIG, CYLD, DYNLT1, TMEM47, SUCLG1, NBR1, PAK1, ATF7IP, ATP1A1,
ARCN1, MTSS2, SRRM2, BNIP3L, PIAS1, PDGFRA, SLC29A1, HIPK1, WBP1L, CAPZB, LTBP1, RPS6, MEF2D, MICAL3, ATG4A, SLK, PTPN13, PSMB6, RPL12, PPT1, AP3M1, YBX3, FOXN3, F1S0K0_PIG, PIK3R1,
SRSF3, VEZF1, EMP3, MCOLN2, REG3G, ASH1L, RAB7A, VAPB, FBXO32, FLNC, TUBG2, IKZF3, AIMP1, PLEKHA3, RB1CC1, PLP2, RBPMS2, EIF5A, CNOT1, DEDD, YAP1, RNF4, PYGL, ATP5IF1, RPL14,
ATP6V0E1, STT3A, AKAP11, COX7A2L, DIP2C, FRY, LARP1, IPO5, TMX4, UBAP2, ND4L, LRRC28, ATP8, SGSH, EIF3K, SRGN, A0A5G2QBT0_PIG, RMND5A, SMAD4, PPP1CB, EIF1, TTC7B, C3, CAP1, STX16-NPEPL1,
STOM, INPP4A, ACOX1, PI16, RPL36AL, PDE5A, EPHA7, EI24, DPT, MXI1, STAU2, SLC3A2, CST3, IGSF3, NCOA1, SFRP2, BBX, TMEFF2, RAB10, FLOT1, MBNL1, NID2, SLC8A1, SMARCA2, PCBP1,
IDH2, NFE2L1, LOC100624648, CYGB, ACTR3, PDK3, AFF4, KLF12, IDS, ITGB1, POSTN, GSK3B, EIF4E3, HNRNPF, PLS3, LOC100739719, ANK2, LGALS9, SLA-6, EIF3L, MEF2A, MAPRE2, PDE3A, SEMA3C, CYBRD1,
BCLAF1, ARHGAP5, IRAG1, PI15, DCAF7, PNISR, BAZ2B, GLT8D1, ST3GAL3, LOC100624650, CNGB1, LAMA2-2, VSIG4, MYOF, LOC102165761, BTC, FRZB, GRIA3, TSPAN2, EIF6, EIF4A2, UBE2K, MAB21L3, FGL2, ANTXR1,
RPL6, ANG, MAP1B, PTPRS, P4HA1, CLDND1, DBNDD2, ECM1, MMP2, CNIH4, ZAR1, TRIOBP, BAG2, CDH13, PDLIM3, PCBP2, C1QTNF3, SUMO2, PRIMA1, EIF5, PKIG, TSPYL1, PPP1CC, TNFRSF1B, NFAT5,
ACTG1, PHYH, FAF1, VPS26A, IGFBP7, HTRA1, AIDA, GPAT4, RPL24, EIF4EBP2, ACTR2, MRPL17, COPG1, CAMKK2, PSAP, C1QTNF2, CCNL2, CD47, KIT, LOC100515348, WDR82, SERINC1, GHITM, PICALM, ARFGAP3,
FYCO1, CFH, RAB11FIP2, KMT2E, WASHC5, GUCY1B1, RYR2, CSTB, KCNJ8, HSPD1, NEGR1, ANTXR2, TXNIP, THY1, BGN, LGALS8, BRAF, MYL12A, SH2B3, VPS29, NUCKS1, HSD17B8, NID1, EIF2A, PLD3,
TPI1, NDUFV2, OXA1L, CPXM2, PCK1, LOC100154071, RPRD2, MDH1, NRP1, ZNF207, ARID2, MAGED1, CDC42EP3, FOXO3, JMJD1C, ABI3BP, FOXK2, FCGRT, ERCC3, MORF4L1, A0A287B6B5_PIG, SMARCA5, UBA1, SDCBP, SRPRA,
WIPF1, NDUFS4, MGP, PSMA4, C1QA, EXOC1, MYH11, SGCE, TNKS2, USP7, CDC42, SAP18, BAG6, ATXN1, IQGAP1, ANXA5, KLHDC3, DCTN4, PPP1R2, MED28, LOC100517166, COL5A2, NDUFA12, CACUL1, QKI,
JAZF1, GGN, TNS1, IVD, CCDC80, KCNN3, COX7A1, EPRS1, ABCC9, FNDC3B, PKN2, NCKAP1, CUL1, MFAP5, KALRN, YWHAQ, GPX4, EIF4G3, GSC2, MFSD6, ROMO1, NCK2, SDC2, FHIP2A, HSP90AA1,
ANXA2, RHBDD2, GNA13, MPZL1, NEO1, FOXO1, BRD2, TUBB, CHP1, SPATS2L, PPARGC1A, POLR2G, PPIB, CSNK2A1, TLR3, MAPK1, CDKN1B, DIPK1A, AKR1A1, STIM1, ATP5PB, GANAB, LDHB, UBE2H, FRS2,
A0A5G2QKX6_PIG, TGFBR2, HSPA5, KLF5, PIK3C3, PABPN1, HSP90B1, PRRC2A, TFF2, PPP1R12B, ANKRD17, SOD1, PTMA, CTSB, LOC100158121-2, TET2, GET4, UBN2, FDFT1, CLOCK, COL8A1, SFRP1, PTDSS1, APEX1, TMSB10,
EXOC2, ANPEP, HACD3, EEF1B2, DYRK1A, SRF, UBE2L3, LENG8, MBNL2, EIF4A1, SVIL, CORO1C, GABARAP, NIBAN1, GOLIM4, FHOD3, CD164, ARHGAP35, ZBTB20, FXYD7, ECE2, SYNJ2BP, CCDC25, KARS1, ACO2,
GREM1, ENTPD1, USP22, PLPP3, CD109, PGRMC2, ERP44, USP9X, NDUFV3, PLCB4, PCMTD1, LOC100513889, ENPP1, MIR328, EMP2, PGK1, RNF146, TRAK1, RRAGA, ODF2, MAX, DIMT1, EXOSC7, ATP9A, SLC25A4,
BUB3, ZBTB17, CLIC4, KIFBP, OGA, CHRDL1, CAV1, ILK, CCNG1, DPYSL2, ITPA, LOC100520329, NSD3, MID1, DAD1, KLHL24, FERMT2, ARL6IP6, TET1, FOLR2, CLCA1, SETBP1, FMOD, CES3, ATP2B4,
R3HDM2, TACR2, ARF1, PHF20L1, MED13, KPNB1, VDAC2, ACTN1, TTBK1, YWHAG, RPS24, SEC31A, RBMX, ZNF644, C4A, CAVIN3, MRPS21, ssc-miR-202-5p, ZFP36L1, HOOK3, C1QB, SLA-DMA, RACK1, DENND5A, CTDSPL,
ssc-miR-181d-5p, RHOJ, HNRNPL, MYLK, CCNY, ATAT1, NELFCD, SSPN, HNRNPUL1, YEATS2, DDOST, TMED2, CILP, TNC, PARVA, H1-3, FRYL, SLC40A1, MAOA, NFE2L2, DAAM2, NICN1, ARHGEF9, MSN, ZFHX3,
DNAJA2, HNRNPK, EDF1, GLG1, GLUL, HUWE1

Genes annotated directly: confidence 3, Array (73):
- ACTA2 (actin alpha 2, smooth muscle)
- ACTB (actin beta)
- ACTG2 (actin gamma 2, smooth muscle)
- APP (amyloid beta precursor protein)
- ATP5MC1 (ATP synthase membrane subunit c locus 1)
- ATP6 (ATP synthase F0 subunit 6)
- BCL7C (BAF chromatin remodeling complex subunit BCL7C)
- CALD1 (caldesmon 1)
- CALM1 (calmodulin 1)
- CFL1 (cofilin 1)
- CKM (creatine kinase, M-type)
- COL1A2 (collagen type I alpha 2 chain)
- COL6A1 (collagen type VI alpha 1 chain)
- COL6A2 (collagen type VI alpha 2 chain)
- COL6A3 (collagen type VI alpha 3 chain)
- COX1 (cytochrome c oxidase subunit I)
- COX2 (cytochrome c oxidase subunit II)
- COX3 (cytochrome c oxidase subunit III)
- CYTB (cytochrome b)
- DCN (decorin)
- DDX39B (DExD-box helicase 39B)
- DES (desmin)
- EEF1A1 (eukaryotic translation elongation factor 1 alpha 1)
- EIF4H (eukaryotic translation initiation factor 4H)
- FBN1 (fibrillin 1)
- FHL1 (four and a half LIM domains 1)
- FKBP1A (FKBP prolyl isomerase 1A)
- FN1 (fibronectin 1)
- GAPDH (glyceraldehyde-3-phosphate dehydrogenase)
- GNAS (GNAS complex locus)
- GPI (glucose-6-phosphate isomerase)
- IGF2 (insulin like growth factor 2)
- ITM2B (integral membrane protein 2B)
- JAK1 (Janus kinase 1)
- LAMP2 (lysosomal associated membrane protein 2)
- LGMN (legumain)
- LUM (lumican)
- MDH2 (malate dehydrogenase 2)
- MUC13 (mucin 13, cell surface associated)
- MYL9 (myosin light chain 9)
- ND1 (NADH dehydrogenase subunit 1)
- ND2 (NADH dehydrogenase subunit 2)
- ND3 (NADH dehydrogenase subunit 3)
- ND4 (NADH dehydrogenase subunit 4)
- ND5 (NADH dehydrogenase subunit 5)
- NUDT3 (nudix hydrolase 3)
- PFN2 (profilin 2)
- PGM5 (phosphoglucomutase 5)
- PKM (pyruvate kinase M1/2)
- RPL4 (ribosomal protein L4)
- RPL5 (ribosomal protein L5)
- RPL8 (ribosomal protein L8)
- RPS3 (ribosomal protein S3)
- RPS4X (ribosomal protein S4 X-linked)
- SDHB (succinate dehydrogenase complex iron sulfur subunit B)
- SPARC (secreted protein acidic and cysteine rich)
- SPARCL1 (SPARC like 1)
- ssc-miR-10a-5p
- ssc-miR-499-5p
- SSR2 (signal sequence receptor subunit 2)
- SYNPO2 (synaptopodin 2)
- TACC1 (transforming acidic coiled-coil containing protein 1)
- TAGLN (transgelin)
- TIMP2 (TIMP metallopeptidase inhibitor 2)
- TMBIM6 (transmembrane BAX inhibitor motif containing 6)
- TMSB4X (thymosin beta 4 X-linked)
- TPM1 (tropomyosin 1)
- TPM2 (tropomyosin 2)
- TSC22D3 (TSC22 domain family member 3)
- TUBA4A (tubulin alpha 4a)
- VCL (vinculin)
- VIM (vimentin)
- YWHAB (tyrosine 3-monooxygenase/tryptophan 5-monooxygenase activation protein beta)

Identifier: BTO:0001818
Parent terms: is a smooth muscle; part of stomach
